Organism: Homo sapiens
Source: miEAA, HMDD precursor

microRNAs (10):
- hsa-mir-148a
- hsa-mir-4505
- hsa-mir-663a
- hsa-mir-485
- hsa-mir-579
- hsa-mir-509-1
- hsa-mir-765
- hsa-mir-4717
- hsa-mir-152
- hsa-mir-148b

microRNA set: Anxiety Disorders
